Organism: Caenorhabditis elegans
Source: Alliance of Genome Resources disease annotations
Evidence codes: IEA electronic annotation

Associated genes (1):
- F09G8.5 (leucine-rich repeat domain-containing protein): implicated via orthology, IEA based on CFAP410 (Hsa)

Disease: axial spondylometaphyseal dysplasia
A spondylometaphyseal dysplasia characterized by postnatal growth failure, metaphyseal changes of truncal-juxtatruncal bones, and retinal abnormalities that has material basis in homozygous or compound heterozygous mutation in the CFAP410 gene on chromosome 21q22.3.
Identifier: DOID:0112299
Synonyms: SMDAX; SMD, axial; spondylometaphyseal dysplasia, axial
Parent terms: is a autosomal recessive disease; is a spondylometaphyseal dysplasia
